# basal cell layer of bladder urothelium

Organism: Mus musculus
Source: Alliance of Genome Resources curated wild-type expression
Aspect: anatomical structure

The basal cell layer of bladder urothelium (TS:22-TS:28) is the cell layer at the base of the urothelium adjacent to the basement membrane, comprised of different cell types dependant on stage. At TS:22, is comprised solely of intermediate cells (prior to the identification of Krt5-expressing basal cells), from TS:23-TS:24 is comprised of intermediate and Krt5-expressing basal cells of bladder urothelium, and from TS:25-TS:28 is comprised solely of Krt5-expressing basal cells of bladder urothelium.

Genes expressed here (11):
- Axin2 (axin 2): (TS22, RNA in situ)
- Cxadr (coxsackie virus and adenovirus receptor): (TS27, immunohistochemistry) PMID:21269662; (TS28, immunohistochemistry) PMID:21269662
- Dnmt1 (DNA methyltransferase 1): (TS22, RNA in situ); (TS23, RNA in situ)
- Elf2 (E74-like factor 2): (TS23, RNA in situ)
- Foxa2 (forkhead box A2): (TS25, immunohistochemistry) PMID:25968320
- Kdm1a (lysine (K)-specific demethylase 1A): (TS22, RNA in situ)
- Krt5 (keratin 5): (TS25, immunohistochemistry) PMID:25968320; (TS24, immunohistochemistry) PMID:25968320; 4 more
- Ly6a (lymphocyte antigen 6 family member A): (TS28, immunohistochemistry) PMID:26540309
- Six6 (sine oculis-related homeobox 6): (TS23, RNA in situ)
- Trim9 (tripartite motif-containing 9): (TS23, RNA in situ)
- Trp63 (transformation related protein 63): (TS25, immunohistochemistry) PMID:35648290; (TS25, immunohistochemistry) PMID:25968320; 13 more

Identifier: EMAPA:32274
Parent terms: part of urothelium of bladder
